Set: Kidney Neoplasm
Species: Homo sapiens
Database: Enrichr library DisGeNET
Set type: genes associated with a disease
Resource: https://www.disgenet.org

Genes (245):
ABALON ABCB1 ABL1 ACHE ADM AKT1 AKT1S1 ALOX5 ANGPTL4 APAF1 APH1A APRT ASPSCR1 ATAT1 ATP7B AURKA AXL BAP1 BCHE BCL10 BCL2 BCL2L1 BCOR BHD BRAF
C19orf48P CA9 CACYBP CALB1 CCND1 CD38 CD74 CD82 CD9 CDC73 CDH1 CDKN1A CDKN1B CDKN2A CHMP1A CIBAR1 CLDN8 COL18A1 CSF1 CSF1R CSF2 CTNNB1 CTSK CTSL CXCL12
CXCR3 CXCR4 CYLD CYP1A1 CYP1B1 CYP4F3 DAPK1 DECR1 DEFB1 DLG2 DNM3 E2F1 E2F3 EGF EGFR EIF4EBP1 EN2 ENPEP EPAS1 EPHB2 ERBB2 ERVE-4 ESCO2 ESM1 ETS1
EWSR1 FGF9 FH FHIT FIGNL1 FILNC1 FLCN FOLH1 FOXP4 FSD1 FSD1L FZD5 GABRE GAPDH GIPC2 GPC3 GSTK1 GSTT1 HAMP HIF1A HILPDA HLA-A HLTF HMOX1 HNF1B
HPGDS HSD17B6 IDO1 IGF1R IGF2 IGFBP7 IL2 IL32 IL4 JADE1 KAT8 KDR KHK KIT KLLN KRT19 KYAT1 LMNA LNPEP LRIG1 MALAT1 MAPK1 MAPK14 MAPK3 MCM2
MET MIR107 MIR124-3 MIR145 MIR192 MIR210 MIR224 MIR23B MIR452 MKI67 MMP2 MMP9 MTOR MUC1 MXI1 NDRG1 NECTIN1 NF2 NIBAN1 NMU NOS1 NOX4 NPY NTRK3 OGG1
OSGIN1 PAK1 PART1 PAX2 PAX8 PDGFRB PGP PGR PIK3CA PIK3CB PIK3CD PIK3CG POLB POLR2G PPARG PPARGC1A PRCC PTCH1 PTEN PTGS2 PTHLH PTPRU RAF1 RANBP1 RASSF1
RASSF5 RCVRN REG1A REV3L REXO1 RGCC RHOU RNF5 RPS6 S100A1 S100A4 S100B SAI1 SARDH SDHB SDS SELL SERPINA5 SETD2 SFPQ SIX2 SLC12A3 SLC12A9 SLC22A13 SLC25A3
SLC25A5 SLC49A4 SLC5A5 SLCO6A1 SMAD3 SMARCB1 SOD2 SOSTDC1 SPAG4 SPARC SRPRA TAT TBC1D9 TERT TESC TFE3 TFEB TGFA TNF TNFRSF9 TNFSF10 TNS1 TP53 TPH1 TPT1
TSC1 TSC2 TUBB TXNRD1 UBE2QL1 UBE2T UGT1A9 UGT2B7 VCAM1 VDR VEGFA VHL VIM WNT2 WT1 WT1-AS XAF1 XRCC1 ZFP42 ZNF354A
